Organism: Mus musculus
Source: miEAA, miRTarBase mature

microRNAs (5):
- mmu-miR-186-5p
- mmu-miR-3063-3p
- mmu-miR-30e-5p
- mmu-miR-3470a
- mmu-miR-452-3p

microRNA set: Samd4
